Organism: Homo sapiens
Source: ChEA3 tissue library, urinary
Content: genes co-expressed with the factor in samples of this tissue

Co-expressed genes (300):
ALMS1, MGA, MCM9, ZFYVE26, ZBTB37, MYSM1, THADA, CLASP2, CEP192, ZNF75D, ZNF81, SMG1, NHLRC2, ZNF460, DMTF1, HELZ, BPTF, ZNF736, ZNF407, RNF169, ZNF507, ZNF417, UBR4, ZZEF1, SPICE1,
PCNX1, VPS8, HEATR5B, KMT2C, ZNF780B, ZNF207, DCDC2B, ZNF621, ATG2B, DIDO1, RGPD8, ZNF543, TYRO3P, ATR, MRTFB, OGT, WDR27, PIKFYVE, NKTR, MON2, SMG1P3, CENPC, CPLANE1, SETD2, RAB11FIP1P1,
BIRC6, KMT2A, LHX4, REV3L, DGKE, SMG1P1, POU2F1, TASOR2, DOP1A, DICER1, NF1, GS1-124K5.2, AKAP11, GDAP2, AGO4, SHPRH, ZNF776, RBM15, ZNF623, TASOR, VPS13D, ASH1L, PFN1P2, RAD51B, RANBP2,
GPATCH2L, POLR1A, TET2, ZNF780A, ZNF224, NSUN4, CEP295, LRRC37A2, USP34, ZNF594, ATM, TRRAP, LATS1, RIF1, UBN2, ZC3H11A, FARP2, USP24, CHD6, NIP7P3, CFAP44, MIA3, ARID2, MYCBP2, LINS1,
ZZZ3, CEP350, ZNF37BP, GEN1, ZNF451, SMG1P4, CCDC14, SLC35E2A, INTS6, RP11-177N22.2, AFG2A, TAS2R30, RP11-75A9.3, PGAP1, ICE2, NEK4, TARBP1, CEP97, KANSL1, ZNF587B, UBR2, USF3, SPG11, SYDE2, WASH5P,
RBM22P4, LRRC37A4P, NPAT, MTR, LIMD1, RP11-329J18.4, ZXDC, MED13L, ZNF514, ZFP30, ELK4, RELCH, TAS2R15P, NSD1, DNHD1, RP11-474L11.5, VPS13B, ZNF33A, ZNF767P, BLTP1, NBPF9, CLDN20, TUBE1, CDK12, ERCC6L2,
ZNF234, HP1BP3, ERCC6, SCAF8, PHF3, PRR14L, HERC2P9, SMCHD1, DDI2, ZNF529, RAPGEF6, ZBED6, RPL7P49, ANGEL2, ZNF107, NRBF2P5, NAPB, PROX2, GOLGA3, TAS2R19, RP11-274B21.1, EP300, PRH2, RP11-526K21.2, ZNF221,
PIK3C3, RPL32P3, RICTOR, TAS2R13, FBXL4, ANKFY1, MDN1, KLC1, RP11-210N13.1, RBM5, TOGARAM1, ZNF782, SENP5, MED23, WDR33, AP004290.1, DDX18P5, ZKSCAN1, TPR, BRD7P4, CEP68, RANBP17, LCOR, ZNF678, ALG10B,
ZNF721, RC3H1, ASXL2, DDX18P1, TMED8, YTHDC2, ZNF546, NPHP3, EDRF1, AC026348.1, POGZ, DCAF16, TUT4, VPS13A, UBE2CP1, NBEAL1, AQR, REV1, ZNF264, ZNF652, ZNF638, KIAA0753, CREBZF, UBAP1L, PARP8,
RBM12B, TAS2R64P, MAP3K2, GTF2IP12, SLC35E2B, SLC2A3P4, NIN, INTS3, RP11-454F8.2, OMG, MLH3, NOTCH2NLA, ESR2, GK5, CCDC66, RGPD6, AHI1, PLEKHM3, ZNF284, PBRM1, UTP25, WDFY3, DPY19L3, ARHGEF11, TIGD1,
ATAD2B, NEU3, CCNT1, ALG13, ZNF562, RP11-631M21.7, CEP152, EXOC8, GNL3L, ANKMY1, ZFYVE16, ZNF772, CRYBG3, ATG14, MBD5, EPG5, ZNF197, ARID1B, NPIPB4, SFT2D2, ZKSCAN8, XRRA1, ZMYM2, DENND4A, CCNT2,
MMS22L, AC002543.2, S100PBP, DST, BTAF1, PSMD10P1, HACE1, VHL, RP11-1023L17.1, ARL17A, BCAS3, LRBA, ZNF292, AC003989.4, RP11-578F21.1, ZYG11B, RP11-124L9.1, LONP2, ZNF283, ZSCAN23, SMG1P5, MTX3, RP11-486G15.1, SOS1, CSPG4P12

Transcription factor: ZBTB40 (zinc finger and BTB domain containing 40)
